Compound: WAY-634309
Species: Homo sapiens
Database: Probes & Drugs

Targets (10):
- ALDH1A1 (aldehyde dehydrogenase 1 family member A1): biochemical pActivity 5.9
- FFP: biochemical pActivity 4.7
- KDM4E (lysine demethylase 4E): biochemical pActivity 4.55
- KLK7 (kallikrein related peptidase 7): biochemical pActivity 5.16
- MAPT (microtubule associated protein tau): biochemical pActivity 4.65
- MCL1 (MCL1 apoptosis regulator, BCL2 family member): biochemical pActivity 5.29
- PHKA2 (phosphorylase kinase regulatory subunit alpha 2): biochemical pActivity 4.4
- PKM (pyruvate kinase M1/2): biochemical pActivity 4.55
- RECQL (RecQ like helicase): biochemical pActivity 4.45
- TGR: biochemical pActivity 4.85
